SPHINGOLIPID LEVELS
Homo sapiens, Enrichr library GWAS Catalog 2025

Set type: genes mapped to variants associated with a trait
Resource: https://www.ebi.ac.uk/gwas

Genes (11):
- FADS2 (fatty acid desaturase 2)
- CERS4 (ceramide synthase 4)
- LPAR2 (lysophosphatidic acid receptor 2)
- FADS1 (fatty acid desaturase 1)
- SGPP1 (sphingosine-1-phosphate phosphatase 1)
- PLD2 (phospholipase D2)
- ATP10D (ATPase phospholipid transporting 10D (putative))
- SPTLC3 (serine palmitoyltransferase long chain base subunit 3)
- CNTNAP4 (contactin associated protein family member 4)
- TENT4A (terminal nucleotidyltransferase 4A)
- FADS3 (fatty acid desaturase 3)
